Compounds and their targets, Probes & Drugs
Organism: Homo sapiens

PD240347: SLC22A1 (cellular pActivity 4.25)
Epimedokoreanin B: SLC22A1 (cellular pActivity 4.4); SLC22A2 (cellular pActivity 4.48)
Tetrabutylammonium Ion: SLC22A1 (cellular pActivity 4.4); SLC22A2 (cellular pActivity 5.08)
NORLEVORPHANOL: SLC22A1 (cellular pActivity 4.6)
PD246332: SLC22A1 (cellular pActivity 4.72)
CAMYLOFIN: SLC22A1 (cellular pActivity 5.04)
MEPIPERPHENIDOL: SLC22A1 (cellular pActivity 5.22); SLC22A2 (cellular pActivity 5.32)
BENZOYLPAEONIFLORIN: SLC22A1 (cellular pActivity 5.46)
VERINURAD: SLC22A11 (cellular pActivity 5.23); SLC22A6 (cellular pActivity 5.34); SLC22A12 (inhibitor, modulator; biochemical pActivity 7.6; cellular pActivity 7.24; drug target)
ISOBAVACHIN: SLC22A12 (biochemical pActivity 6.66; cellular pActivity 6.62); SLC2A9 (cellular pActivity 5.74)
URAT1&XO inhibitor 2: SLC22A12 (biochemical pActivity 6.84); XDH (biochemical pActivity 5.48)
Epaminurad: SLC22A12 (biochemical pActivity 7.24); SLC22A8 (biochemical pActivity 5.62); SLC22A6 (biochemical pActivity 5.14)
Puliginurad: SLC22A12 (biochemical pActivity 7.92)
PD217073: SLC22A12 (cellular pActivity 5.44)
PD217231: SLC22A12 (cellular pActivity 5.71)
PD217427: SLC22A12 (cellular pActivity 5.71)
Sulfonamide derivative 11: SLC22A12 (cellular pActivity 7.24)
URAT1 inhibitor 6: SLC22A12 (cellular pActivity 7.46)
URAT1 inhibitor 1: SLC22A12 (cellular pActivity 7.5)
PD217188: SLC22A12 (cellular pActivity 7.7)
ARHALOFENATE: SLC22A12 (inhibitor; biochemical pActivity 4.92; drug target); PPARG (agonist, modulator; cellular pActivity 5.03; drug target)
Dotinurad: SLC22A12 (inhibitor; biochemical pActivity 6.4; cellular pActivity 7.43; drug target); CYP2C9 (biochemical pActivity 5.24); ABCG2 (biochemical pActivity 7.43)
Ruzinurad: SLC22A12 (inhibitor; biochemical pActivity 7.47; cellular pActivity 7.6; drug target)
D-CARNITINE: SLC22A16 (cellular pActivity 4.52)
Saikosaponin B1: SLC22A2 (cellular pActivity 4.16); SLC22A1 (cellular pActivity 4.45)
Ophiopogonin D: SLC22A2 (cellular pActivity 4.72); SLC22A1 (cellular pActivity 4.38)
PD007278: SLC22A20 (cellular pActivity 4.39)
Isovaleric Acid: SLC22A20 (cellular pActivity 4.49)
Heptanoic Acid: SLC22A20 (cellular pActivity 5.09); SLC22A6 (cellular pActivity 4.78); PLA2G1B (inhibitor)
METIPRENALINE: SLC22A3 (cellular pActivity 5.36); SLC22A1 (cellular pActivity 4.43)
PD119110: SLC22A3 (cellular pActivity 7.3); SLC22A2 (cellular pActivity 7.0)
DISPROCYNIUM24: SLC22A3 (inhibitor; biochemical pActivity 7.82; cellular pActivity 7.82); SLC22A2 (cellular pActivity 7.92); SLC22A1 (cellular pActivity 6.96)
Ergothioneine: SLC22A4 (cellular pActivity 4.4)
PD005980: SLC22A6 (cellular pActivity 4.01)
INDOLE ACETATE: SLC22A6 (cellular pActivity 4.08)
Phenylpyruvic acid: SLC22A6 (cellular pActivity 4.1); SLC22A20 (cellular pActivity 4.54)
CIDOFOVIR: SLC22A6 (cellular pActivity 4.22); UL54 (inhibitor); UL30 (inhibitor, modulator; drug target)
SUBERIC ACID: SLC22A6 (cellular pActivity 4.47)
p-Hydroxyhippuric acid: SLC22A6 (cellular pActivity 4.6)
ALG-000184: SLC22A6 (cellular pActivity 4.97)
